# Aorta

Organism: Homo sapiens
Source: Harmonizome dataset Roadmap Epigenomics Cell and Tissue Gene Expression Profiles
Set type: cell type or tissue
Association: gene-cell type or tissue associations by differential expression of gene across cell types and tissues
Measurement: gene expression by RNA-seq

The great arterial trunk that carries blood from the heart to be distributed by branch arteries through the body. (BRENDA Tissue and Enzyme Source Ontology, BTO_0000135)

High expression (962):
DSTN, NFYB, RASSF3, ARLN, CALD1, AVEN, RNF141, TRAK2, PPP1CB, AIDA, AP3S1, CMPK1, RWDD1, PPP1R14A, CHMP3, UBE2Q2, RNF7, SERGEF, METTL5, RNF11, VTI1B, SMIM7, SKP1, COMMD6, FAM204A,
USP12, MINDY3, ARL6, RAP1A, ARL5A, PCGF5, BRK1, ZCCHC10, CCDC90B, C1orf54, KCTD10, DYNLT3, CAPZA2, DNAJC25-GNG10, CRYZL1, ENOX2, CRIPT, BRMS1L, GNG10, ZNF630, PFDN5, CDC26, PCNP, KCTD9, ZNF880,
DIXDC1, CAMTA1, SYNJ2BP, C12orf60, TASP1, DTNBP1, CHURC1, ZNF385D, UBE2W, RAB23, AEBP2, WTIP, RAB6A, CCN3, MTRF1L, QTMAN, DNAJC25, STEEP1, SPDYA, HABP4, VAMP4, STK38L, TOMM7, ZNF790, FAM120AOS,
MOCS2, IRAG1, C7orf25, ERGIC2, EID1, BFSP1, PITPNB, PARD3B, PLEKHA4, RGS5, TCEAL3, RNF103-CHMP3, SNX7, CCDC25, FAM177A1, PPP1R21, STX8, MYL6, PTPN21, XRCC4, KIF1C, CBY1, C12orf75, PKD2, C9orf85,
CREB3, NEK7, MORF4L1, ZBED11, ZMAT2, POLE4, NXPH3, CEP112, GRK5, VAPB, MSRB3, GOLM2, SMIM10, WWP2, TPH1, RAB4A, ACBD4, CSDE1, BCL2L2, PDGFD, CEP63, ZCRB1, CZIB, UBE2V2, SH3BGRL,
CRIP1, COX7A2L, FBXW4, SUGCT, SAP18, POC1B, DNAJC21, OXR1, MXI1, KCNAB1, AZI2, PARL, COL8A2, ROM1, PLEKHA3, NFU1, ZNF23, POLR2K, TMEM242, TPM2, SSPN, SPOPL, PANK2, SLMAP, RAB22A,
COPRS, UACA, SPAG16, LLPH, LAMTOR3, LYSET, SAMD4A, TCEAL4, ATG3, TCEAL1, PPCS, TAGLN, GEM, ATG5, RMDN1, NSRP1, RNF14, CAB39L, DPH3, RBMS3, NSA2, TSR2, DORIP1, LNP1, IGIP,
LDOC1, AOPEP, COL14A1, ZSWIM9, C2orf76, BMI1, C22orf46P, PDCL3, CCDC146, DYNC1LI2, BLOC1S6, RAB13, XPA, ANKDD1A, PPP1R12B, CREBL2, PLPBP, CASC3, FAM13B, C1orf122, PROS1, CFAP36, NET1, ELAC1, ECM2,
EPM2A, ZNF396, LACC1, PRKG1, ANKRD6, IGFBP7, FBXO8, RAB33B, LMCD1, THUMPD2, ZFAND1, CRTAP, BPGM, SNX18, THAP1, ADI1, ZMYND11, PTGER3, NUDT16, LSM1, MXRA7, FAIM, MFGE8, CCNI, DYNC2LI1,
SMIM20, SLAIN2, TWSG1, MMP23B, ZNHIT6, JAK2, SEPTIN10, ZRSR2, HINT3, KBTBD3, SYNPO, SPOP, SMIM11, IFT54, HCFC1R1, ST6GALNAC6, NDRG3, FMOD, AP4S1, COPS9, ZNF22-AS1, GUK1, FILIP1L, LRRCC1, R3HCC1,
SMIM19, CTSZ, FBXL5, ENY2, LDAF1, RHOA, CC2D2A, ETV3, SEC11A, DNAJC15, PXDC1, SPHAR, AEBP1, ATP5F1E, LOH12CR2, FBLN5, MRFAP1, BUD31, ADH5, TRIP4, PPP2R3C, TBXA2R, EMC2, UQCRB, TAF13,
CCDC121, CFAP97, CRADD, ITGB1BP1, TGFB3, ZNF501, MUC12, MYH10, MDP1, TNS1, RWDD2B, PALLD, SNX16, ZNF155, KCTD18, TATDN1, MYL9, TTLL11, EEF1AKMT1, ZNF252P, BLZF1, ZNF277, WWTR1, SCOC, LPP,
ACTA2, TMEM18, ADARB1, LMOD1, HSFX2, UBE2F, ZNF25, MCAM, HIBCH, BCL2L15, THOC7, SLC41A2, DEMA1, ALG5, ARHGEF25, RSRC1, SLC9D1, BCAP29, BAG1, BCL7B, RASL11A, SNF8, MMGT1, CHMP5, VMA22,
RWDD4, SORBS1, SMAD9, PARK7, INPP5A, ZHX1, AMN1, RSL24D1, CCDC82, CHMP4B, MAP3K7CL, BCL7C, PDE5A, AOC3, COX14, ZNF487, PKIG, CAMLG, TMEM14A, SETD7, EIF4E, ROCK1, TTC33, MED21, RILPL2,
ILK, ADAMTSL3, STMP1, TPT1, SCP2, CLEC4A, TPK1, CTHRC1, C12orf57, AIMP1, ACTR6, UIMC1, SMAD2, ZEB1, ANKRD35, CHMP2B, NSL1, KLHL2, COMMD8, LY96, SHOC2, IMMP2L, SELENOW, STX7, SYF2,
MKKS, FCHSD2, IFT38, BLVRA, ARFIP1, ZNF781, WASHC3, DNAL1, SHLD2, SNX15, MOB3C, AKAP19, MINDY2, MAP3K13, RAB3GAP1, FOXC1, SYNC, IFT57, ZNF879, MPP7, PCOLCE2, C11orf58, CCDC91, CASP7, OSGIN2,
S100A4, SZRD1, POLR3GL, PURA, SBDS, SNX12, DUSP19, ITGA11, BORCS7, ZNF674, NAT1, IGFBP6, ZNF568, NKIRAS1, FRA10AC1, UFC1, EFHD1, DNAJC19, GSKIP, THAP5, INSIG2, SPRYD3, RNF115, C18orf32, HDDC2,
VMO1, THAP6, SKA2, HEXIM1, RNASEH2C, AKTIP, SHC4, TTLL7, PTPN11, GOLGA7, FAM149B1, DAP, ENSA, UBE2D4, RSU1, CMAS, CDC50A, IDNK, HPF1, ZNF222, ZFYVE21, GTF2H5, FGFR1OP2, ANTXR1, PDK3,
SETD3, RAB5A, MTURN, HEBP1, OPTN, EIF4E2, CD302, CHRFAM7A, VPS26A, IFIT5, ANP32B, EEF1B2, SERINC1, RAMP1, AKT3, LSMEM1, ZNF438, CYBRD1, SUB1, SH3D19, EBAG9, TMEM219, PDZK1, SPSB2, FHL1,
MIER1, FBXL22, ARHGAP10, LIN52, BECN1, IL34, FCGR2A, CCNYL1, HPS5, CCDC102B, ALDH1B1, STX18, MEGF6, PPP3CB, TMEM167B, RAP2A, C1QTNF12, CLIC4, PI4K2B, TYW3, ARL1, MCUR1, GINM1, ARHGEF26, AKIP1,
ARMC10, VAMP7, NSMCE2, SEPTIN4, FOXO4, PIGP, COXFA4L2, PXMP2, MAFF, RRAS, CNN1, MGARP, ITGAE, C4orf33, MYOZ1, SNX3, CLEC18A, NTPCR, ARL14EP, H2AJ, SFR1, TDP2, SNX6, RAVER2, ZNG1B,
PLSCR4, TXNDC9, TM2D1, MANSC1, ZBTB47, PEX2, CTNNBL1, RNF146, FBLIM1, ATG12, RALBP1, MYH11, UPRT, KLHL20, NTAN1, PPM1A, C1orf216, HEY2, GLT8D2, CCDC3, STXBP3, SMIM8, UGP2, CRLF1, HAVCR2,
TSLIG1, RALB, SEPTIN7, RTF2, NIBAN1, VAMP3, CMKLR1, CCZ1, ZCCHC9, PHAX, SLC35B3, CTBS, LIPT1, SLC66A3, PIP4P2, RLIG1, ATXN1, COPZ2, SEC62, ASB13, FBXO48, DERA, MED7, ELOB, CYB5R4,
MRFAP1L1, TCAIM, CCDC125, IFTAP, SLC24A3, MICOS10, VCF2, FAM114A2, CSRP1, PPP4R3B, CMBL, GIN1, DNASE1L1, CHST5, UBE2B, MYLK, CGRRF1, PTGR1, IFT20, PIGX, HIF1AN, NAB1, TTC23, UPF3A, MGAM,
CCDC149, S1PR3, AKR7A3, HEYL, COQ7, CAVIN1, PDCD10, PRH2, LARP7, PEX11A, PIGC, STAM2, SULT1A2, UFSP2, PSMC3, VOPP1, THRB, TRAPPC3, PABIR1, PLS1, SH3BGR, LAYN, CDO1, FXYD1, TNFSF12,
TRAPPC6B, LGALS4, GASK1B, RNF20, JAZF1, CA11, ZNF470, ADAP2, ATP5PF, UFM1, TMEM263, GADD45A, PBLD, PHYH, FCHO2, KMT5B, MFF, SWAP70, ARMCX3, ARL6IP4, NUS1, C1orf115, RHOQ, TOR1AIP1, CPED1,
RNF135, CALM2, MAFK, LIG4, TXNDC15, STON1, IFIT2, AQP1, TPMT, POLR2F, COX20, HIGD1A, NUDCD2, CDC73, PDCL, LTBP1, NEXN, PHETA2, STX12, CMC4, THG1L, ANAPC16, RBMX2, TMEM106C, TMEM253,
SCX, CDHR2, NEK1, FAM228A, PTS, SMIM14, SMIM15, PGGT1B, SDCBP2, PRKAG2, OAT, PLS3, SNX4, IMPACT, DDX50, SEC61G, TPRKB, GSTM3, HMGN5, CIBAR1, CD151, SVIL, UEVLD, NPR1, GMDS,
MTCP1, ING2, NADK2, SLC35G1, EIF4E3, PEBP1, KLHL42, TMEM45A, LGALSL, MFSD1, TK2, HACL1, TIMM10B, C4orf36, ITGB1BP2, MTRES1, ZNF32, ZNF570, UQCR11, SLC25A4, ZNF503-AS2, SLC67A2, RAB28, CYP20A1, ANAPC13,
AAMDC, FUNDC2, GARIN1A, GABARAPL2, FMO4, LRRC28, GTF2H1, ZNF566, TMEM167A, SESTD1, CORO1C, IPO8, ZNF583, CHRNA7, BRCC3, KMT5A, SPART, CLYBL, ENAH, HNMT, MCEE, LAMTOR2, JHY, NDUFA5, POGLUT3,
PRX, LZIC, CBX7, ILRUN, GPATCH11, PTEN, HMCN1, ZNF283, TRNAU1AP, TTC36, CAMK2G, HPD, CCDC107, TLR2, FAM20B, ODAD3, LRRC23, ANKH, DUSP3, RAB18, NAP1L5, RP1L1, P2RY6, CA3, PCMTD1,
SOCS4, YAP1, NEIL2, VILL, ZNF350, SYNPO2, PSMC6, NACA, SERF1B, ZRSR2P1, BKGD, ATL3, NDUFB5, HCFC2, ISCA1, NUBPL, PPP1R7, TCAP, FUOM, ARPC1A, LIMS2, PPP2CB, ZBTB14, C5orf24, FBXL3,
CD14, MEAF6, NINJ1, PRSS36, SPARC, MYO7B, NIPSNAP3A, HS1BP3, CCNDBP1, FAHD1, PELI3, CTSK, CC2D2B, ALAD, NKAPD1, CCNY, MBD2, SUMO1, ACAA2, MTMR6, IFNAR1, DBNDD2, SGCB, RBKS, FYTTD1,
RRM2B, DACT3, NAALADL1, TPM4, PSMG2, ARL6IP5, VGLL4, ZNF564, SLC25A34, CREM, MARCHF2, MYO18B, OTUD7B, ZSCAN20, ITGB3, CAPS2, SLC7A9, ARPC5, FEZ2, TKFC, DYNLT2, SAP30, C5AR1, BCKDHB, FBXO4,
GMCL1, DHRS11, ADPRH, TYW2, RRAGC, C9orf152, GMPR2, SERAC1, SNAPIN, MAPK9, INTS10, SVIP, FAM50A, ISCU, SPEG, PLPP1, TBCEL, SLC2A5, RMDN2, NPNT, NPL, PCGF6, ASAH2, SLC25A30, DHRS4L2,
UCK1, FAM149A, TSLIG3B, SKA2P1, TMEM126B, NDUFAF2, KANK1, RAB29, COA8, ARL17B, RAB21, APOBEC3A, KDM8, PAM, ADIRF, LIMS4, ERLEC1, NEGR1, MTUS2, STAG3L4, SLC5A11, MTMR2, DYNLL2, SAV1, C1orf198,
RAB31, FOXN3, EAF2, NPC1L1, SGTB, ZNF410, HTATSF1, CBR3, SNX9, DKK3, SERTAD3, PINK1, ECHDC1, KCNMA1, TNFSF13B, SPIN2B, TCEAL8, CBR1, NEDD8-MDP1, RAB40B, PKP4, PPP1R36, FMO5, HAUS4, RABEP1,
LTBP4, SEC22C, MARF1, PPP2R5C, SH3GLB1, ANAPC15, GNPDA2, ETFRF1, SERPING1, TMBIM4, C1GALT1C1, GAB2, PRADC1, PEPD, CALML4, DNAAF4-CCPG1, KALRN, PRUNE2, FIS1, TIMM9, PIGK, KHK, CSRP2, DMTN, SNAP23,
CDC37L1, COX11, CEP126, GOLGA3, SNX1, MICAL2, DIAPH2, MOCS1, SAMD13, APOA1, CYB5A, YPEL2

Low expression (1293):
CDH24, ZNF786, APOM, LRP5L, FAM234B, DHX34, ZNF236, KCNRG, TUT1, RBM15, PIGL, ZRANB3, ZNF177, HCN3, MSH5-SAPCD1, MSH5, TAMM41, MAP6D1, C9orf43, INTS9, LMLN, ZNF346, KIF24, GARIN5A, TMOD4,
MPZ, MED26, GTF2H4, PPP2R3B, CCDC17, RAE1, ASIC3, TOP3A, ANGEL1, RAD54L, LRRC37A2, CDC7, EPOP, PAQR6, RAD51B, PHKA2, KIAA0319L, ELAC2, ZNF211, QSOX2, TIGD1, PUS7, EML6, TRAP1, TBC1D3C,
MISO1, CFAP53, TAF5, RBM28, GLB1L2, PIGG, MORN1, CDK13, ZNF473, LRRC39, ZNF497, FAM86C1P, RELCH, CCDC71, ASIC1, C3orf62, CCAR2, HIC2, PFAS, AMBRA1, ATAD5, TBC1D32, SMG7, SRRD, TVP23C,
ADAT1, ZBTB49, ZBTB43, TTI1, TMEM41B, KATNIP, DDX51, PPIL2, LRFN1, TNFSF4, CEP72, NDST2, ACTMAP, JARID2, RECQL5, RBL1, TBC1D3, LARS2, FAM174B, ACAD10, PLCXD1, QRSL1, KIAA0753, DNAJC6, IQCC,
BIRC6, WDR73, PRPF8, DIP2A, UTP20, FAM120C, DONSON, PGAP2, GNL3L, SNRPEP2, KDM5C, COQ2, PDCD11, UBE2O, USPL1, ANKRD18A, CCDC157, ANKLE1, JAG2, NUTM2B, PTK7, PABPC1L, CCDC138, BGLAP, CREB3L4,
PRIM1, SCAMP3, CNTROB, CRIPAK, TMEM52, TMEM39B, GTF3C1, RBM44, URB2, SMYD5, SHCBP1, SUPV3L1, FAM53A, EARS2, CDK5R1, TMEM88, GTPBP3, ZNF839, TRPC4AP, SF3B3, CLK2, IPO11, PRR22, ABCC4, TOMM34,
RRP12, TBCD, POMT2, DBF4B, C19orf18, FANCM, CHADL, PGBD4, METTL3, SYMPK, RNF111, ATAD3C, LIPT2, FRS3, PLAG1, ADAMTS17, TUBGCP3, SMARCAD1, FGF11, AGER, C19orf48P, BARD1, PPAT, STK35, UBA1,
IFT140, EXTL3, MRTFB, FIGNL1, PROSER1, SPICE1, BYSL, EDC4, FBXL13, LARP1, SUV39H1, RNF32, HMGXB3, XPO4, SEC24C, CLBA1, QRICH1, TRIM45, PWWP2A, MMS19, DNA2, PXDNL, NELFA, DZIP3, ZBTB9,
HELB, ATP13A1, ZNF672, RALGAPA1, FBXL16, DCP1A, DHRS13, FAN1, PAK6, DDX11, CASP2, ZNF805, LRRC37A3, SEPTIN7P9, ZNG1F, NKRF, WDR33, FANCD2, RUNDC1, ATP9B, CLCN6, YOD1, HAUS5, SNRNP200, ABCC10,
HSF2BP, ZNF385C, PATL2, NCBP1, ZNF90, C6orf163, C11orf91, EWSR1, HPDL, UGGT1, SPRY3, ZNF341, CEP295, NUP188, DCAF15, TAS2R19, FAAP24, NF1, CCDC61, TBC1D24, ZNF335, PRKDC, ATP6V0A2, POGZ, TJAP1,
CCDC134, NUP85, TPCN2, UBAP2, MROH8, TBC1D3H, MCM3AP, TARS2, ZNF431, NEMP1, FAM156A, FUT8, SLC5A6, TMEM160, DPH2, SLX4, ATR, CHRNA10, TMEM201, SLC25A33, POLR3A, GNRHR2, PCBP3, ZNF202, YTHDF2,
ACVR2B, IFT70B, ANKRD9, EXOSC10, C2CD3, RNF167, DRC1, ADCK1, OBSCN-AS1, DCLRE1C, ZNF324B, FAF2, PIGU, SUGP2, ZMYND8, PEMT, WDR4, TTLL4, RPTOR, FANCI, TAFAZZIN, ZNF215, UBE4A, STAG3L3, SLC25A29,
SPTBN2, ZNF554, PASK, WDR27, SLC38A7, GRPEL2, LEMD2, BEND3, ESR2, NICOL1, XRCC3, NUP205, PMS2, USP36, SON, ZNF841, ARID2, GPHRA, TARBP2, HYAL3, C6orf52, PMPCA, MRI1, ELP1, SFPQ,
ZSCAN22, TMEM120B, CABYR, MAP3K15, EIF3B, AMMECR1L, TOMM40, VPS52, ASXL1, NPHP4, ZNF121, USP54, ZNF100, ZNF257, HSD17B7, AAR2, KTI12, IFT56, GSPT2, DXO, ZNF174, DDX39B, AREL1, SELENOI, NOL6,
ARMC5, LRWD1, TASOR2, EP400P1, TRAPPC10, ENOX1, ADAT2, PSMD3, TMCO6, XPO5, THBS4, MTG2, H3C4, YARS2, FRAS1, TTC27, HSD17B1, C1orf35, HTT, CCDC78, RBM26, ZNF3, RHPN1, FOXP3, CDC14A,
NPIPB7, SLC4A11, MKS1, LDLR, DCAF1, FBXO41, NOL9, GRHL1, NIBAN3, TMEM260, ZKSCAN3, NCLN, SLC12A2, WDR6, H4C16, E2F5, RTTN, PKIA, COL11A2, REPS1, MON2, OVGP1, METTL17, POLRMT, NCAPG,
TMEM198, TM9SF4, POC5, CLTCL1, COG8, ACVR1B, UVSSA, GDF9, UQCC1, EPS15L1, ELOVL6, ATP11A, ZNF512B, SPX, CDK16, DPH7, KDM1A, ATP6V1G2-DDX39B, INO80D, ODF2L, ZNF783, ZKSCAN7, ZNF557, HEATR1, BCL7A,
ZNF195, ANAPC1, ZNF256, NAA80, TRMU, TFAP4, RBM14, U2AF2, ZNF43, VPS13B, AP2B1, BLTP3A, TRIM28, ADGRG1, GEMIN4, ZNF584, DENND6B, SLC25A18, TIAL1, QPCTL, GALNT14, QTGAL, DTL, EPOR, FOXRED2,
SREBF2, RBM33, PROB1, TRAIP, ODF2, ATP5F1EP2, ANKRD17, GLI4, MYBBP1A, FANCG, WDR59, SMYD4, PLGLB1, SEMA3A, HFM1, SLC66A1, TMTC4, FGF18, EIF1AD, LMTK2, TECR, NOP2, GPR63, ILF3, TNPO2,
CCNJ, ERN1, RTN4RL2, DROSHA, TP53BP1, COPS7B, PATZ1, CELF1, TMTC2, TDRP, LMBR1L, INTS13, LRRC56, CHODL, ANKFY1, CTXN1, ROR2, B3GALT6, BOP1, AGBL3, TMEM131, AGAP10P, TLNRD1, MAGED4, PCNX1,
FANCC, RINT1, HMGN2P42, VCP, CLSTN3, DHX57, NOC2L, TOR2A, IGDCC4, KHDC4, BRICD5, RBAK, GGA3, PTCD3, FASTKD1, TMEM161A, SFMBT1, MTA1, TMBIM6, CALR3, HNRNPL, STK36, SEC61A1, ZNF574, ZNF79,
KAT2A, SECISBP2, EXOSC6, TRRAP, RELL2, LAGE3, ANKLE2, HMBS, CLSPN, TMEM97, EZH2, SPG11, OGT, RFT1, TARBP1, ANKHD1-EIF4EBP3, WASH4P, TMEM33, USP10, BRCA1, ZNF579, USP22, VARS2, PPIF, DISP1,
SKA1, TTC31, EME2, GINS3, MATCAP1, SKIC2, VSIG10L, USP13, ANKHD1, INPP5E, UBE3B, CPNE5, MED24, RHBDD3, SPG7, ZNF587, TRMT6, TBC1D4, MAT2A, RBM5, BLTP2, ANKRD36, STRIP2, IMPDH2, L1CAM,
MTOR, B9D2, SLC13A3, CELSR2, PPT2, SERINC5, NAA40, MSTO1, B3GLCT, SFXN2, LTB4R2, STKLD1, AAAS, IGF2BP3, ERCC2, CYP21A2, CXCL1, PEX1, GTF3C2, SRSF2, LINC01547, ZNF41, CIP2A, CHST2, THOP1,
IPO4, GTF3C5, TRAPPC11, EXOC2, PITPNM2, DPAGT1, HEATR5B, RFC4, EHMT1, GIT1, NAA25, POC1A, CEP85, ASPHD1, TRIM13, KIAA0825, RBM12B, DGCR8, NEK8, SLC60A2, TYSND1, TSPAN14, ZNF274, ILDR2, PPP6R1,
GLCCI1, WDHD1, ZNF646, RANGAP1, FOCAD, NPAT, NIPA2, CDK20, WRAP73, CARM1, TM7SF2, HJURP, TNFSF9, FAAH2, PPFIA3, PPRC1, AFG2B, CDC6, PHIP, MCM5, ZNF607, PHOSPHO1, TIGD4, DNAAF5, TBX19,
CLCN2, ADD2, ZNF225, DNAH14, CDHR1, GANAB, TMEM185A, RBM19, SLC7A5, RBM10, ALKBH6, HECTD1, RPUSD2, PSTK, AGK, PGS1, TSC1, TUBGCP4, CCDC14, SOCS7, ERAL1, CARD14, SLC60A1, DPH1, RIBC2,
CDAN1, ZNF746, LRRC8D, MAP3K1, CPSF7, RCOR1, GEMIN7, DDX19A, DAGLB, UTP25, TRIM73, TIGD5, ROBO3, FAM222A, FANCA, ZNF567, PKNOX1, BAZ2A, SHPRH, FNBP4, KDM2A, KAT7, NCSTN, NXF1, UBR4,
FOXK2, FBXL18, EFTUD2, PCNX3, CAD, GCN1, NAT10, DDX56, CENPH, ZNF436-AS1, SH3TC2, EMSY, MEN1, NUP155, CCNL2, SETD5, RPN2, IFT27, TSSK6, CFAP46, CCDC144CP, SNRPA, DALRD3, VPS39, FZD3,
ASXL2, STIM2, BLTP1, CTNS, INPP4A, INTS5, CCDC15, SSH2, KDM5B, CLGN, DNMT1, NRCAM, ALG1, SWSAP1, GLB1L, TNKS, SLC3A2, DOLPP1, DHX30, MPHOSPH9, YIPF3, MPDU1, ODAD1, KIAA0319, FUS,
SUPT7L, XRRA1, CDK5RAP1, SPC25, TAF4, TTF2, SYNRG, DHX8, CEP89, DDB1, CDC23, SREBF1, PROM2, PSRC1, ATG9A, CARMIL3, FBXO27, KIF22, SPTLC2, GARRE1, NOP56, SNORC, GFM2, HMBOX1, ZNF837,
DNAJC16, CATSPER2, ZGLP1, INTS3, ABCB8, TFIP11, ANAPC5, GPAT4, ZNF814, ZNF649, DDX31, CHTF18, NOL11, TBC1D3F, MOV10, MOGS, SLF2, WNK3, TDRD6, POLR3G, NSUN2, ADCY3, CCNE2, FASN, CFAP418,
CCNJL, TBC1D31, AARS2, MPHOSPH6, ERCC6L, PEX10, THOC1, CSTF1, C21orf58, PHKG2, E2F7, WIPI2, ENTPD4, TMEM161B, UBOX5, NBAS, ALG9, MCM2, SMPD4, LRRC14, HOMER2, VPS13C, ZNF619, GDAP1, RBM11,
POU2F1, PLCH1, ZNF239, MLLT10, SEMA3G, CENPE, GPS1, PAICS, SEC16A, PRPH, TYMSOS, XXYLT1, TMEM151B, USP24, SLC39A10, TOP3B, DIDO1, HHIPL2, WDR62, DDX52, FAM156B, MAP3K4, CHRM3, LYSMD4, RNF212,
CCNT2, PIGO, PEX14, SASS6, SIN3B, CBFA2T2, ZNF852, UBAP2L, MAGEE1, MTBP, SLC9A7, PUM1, DMAP1, GPR137C, MDC1, LY6G5B, RAC3, ANKRD52, SLC29A2, TMEM17, MAPK12, DCAKD, MAPK11, PPP6R3, AP1G1,
TUT4, RP9, ARL9, NFAT5, RPP40, LRRC8B, THOC3, CMTR1, ZC3HC1, NR2C1, HINFP, COG2, RGS9, DESI1, PRMT7, MBOAT7, PRRT4, RAPGEF6, MTA2, DHCR7, CELSR3, IRF2BPL, ASPNAT, L2HGDH, UBAP1L,
TGM1, SLC25A27, ZNF8, GRM2, XPO1, RBM23, MED16, LRRC37A, EIF4A1, ZNF81, MUTYH, ZWILCH, CCNL1, LCMT2, DARS2, MUL1, ZSWIM1, DHX16, TBX6, EPHB4, FBXO24, CD226, TMTC3, KDM6A, FAM167A,
SAXO4, VAC14, CACNA1D, RGMB, H2BC15, CHRNB2, LRRC8C, SUFU, CUL7, DIRAS1, L3MBTL1, DUS3L, MED23, CDON, ZNF407, EEFSEC, POLA1, STK11IP, TMEM94, PRRT3, SEMA4F, CHST10, ZNF85, CLTRN, OTUB1,
DDX17, CLN8, CIT, SLC12A8, USP19, RUMY2, TTLL13, ARMC6, LONP1, EMC1, PEDS1-UBE2V1, ACAD8, BTAF1, TUBGCP5, CPNE7, NAA35, DNAJC11, PLAGL2, ORC6, ZDHHC11, CFAP54, GPR19, ARHGAP39, MOCS3, NUP214,
LUC7L, THOC2, AOC2, PEDS1, PRR14L, PLD6, NTN5, TMEM175, CTRL, CACNA1A, PAFAH1B3, ZNF132, STARD3, ZWINT, DZANK1, PYCR3, ATM, MAP10, PPP1R15B, AGO3, ZNF551, NFRKB, PRH1, LPCAT3, SLC61A1,
ZNF251, DNHD1, OTUD3, CRAMP1, PEG10, TCERG1, CABLES2, MARCHF6, HAP1, TBC1D7, ZNF629, ZNF684, CCDC18, CSNK1E, SNRNP70, ZNF430, RANBP6, HM13, FICD, CRKL, TNFRSF13C, KMT5C, MSL1, PRPF6, HASPIN,
NUP98, ABCC1, RNPS1, NUP160, ARID1A, PDE2A, GEMIN5, RFX7, FYN, HS6ST1, TMPRSS9, CELSR1, ZNF764, WDR18, E2F8, GSE1, RHNO1, ALG10, HMGCR, SKA3, TMEM231, STK32C, ZNF490, DDHD1, SMG1,
RPAP1, ATF6B, EXOSC9, SLC12A5, RANBP10, H3C10, LPCAT4, KLC3, INCENP, ATG2B, PARD6G, CCAR1, MTF1, RPRD2, POLE, PBX2, ZNF721, CTU1, DDX10, NAF1, SMPD2, SOX12, IPPK, TSC2, LNPK,
ZNF337, ZNF207, PRKAB1, MFAP3, SLC35A2, ZDHHC13, CANT1, CLCN3, LIPE, AP3D1, CRHR1, NRG2, PHF12, POLR1A, DLL1, NUP133, RPP38, ZNF692, MED1, FANCE, RFXAP, RCC2, SAP130, UBN2, RRP1B,
ANKRD65, N4BP3, LRPPRC, FBXW10, ZNF714, SFSWAP, TTPAL, FHIT, ZKSCAN5, IL18BP, GPATCH8, SLC7A6, TMEM259, GSK3B, HIGD2A, CHAF1B, PRDM15, ACD, MARK2, TMEM79, HSPBAP1, EIF4G3, RRP9, SYT15, ADNP,
MST1, KTN1-AS1, EID2B, TEX10, KDM4D, TCF20, EIF3CL, IL21R, BOD1L1, POMGNT2, PXMP4, MACROH2A2, ZNF142, EXO5, CAMSAP1, FBXO46, TCOF1, ARFIP2, SMARCA4, CHTOP, LARP4B, APC2, IGHMBP2, LTO1, EIF4G1,
MARK3, OTUD4, ACIN1, ZNF93, ADNP2, FASTKD4, ZXDC, MMS22L, NECTIN1, MTG1, DYRK1A, RICTOR, BAG6, PDPR, LRIF1, SP1, VARS1, ZNF595, NKTR, SPATS2, MARS1, DNAJC27, CSTF2, RFX3, KRABD3,
P3H1, FBF1, TIGD2, PCYT1B, SLC39A3, PIP4K2B, LSS, PARP1, ACACA, PCGF3, WDR75, CLCN7, MYCBP2, TMEM143, MND1, ATXN7L2, TASOR, RALGPS2, EP400, TEX14, POLA2, COPA, ELAVL1, TMCC2, NCOA6,
USP49, HILPDA, G6PC3, ANKRD13B, AUP1, NPIPB3, AGAP5, ZNF543, PSD, H2AX, FBXO38, HIPK4, KNSTRN, APEX1, WDR36, ZBTB5, MCHR1, BCL2L12, MYC, BTN2A2, XPO6, ACTR8, TCTN2, ATP6V0A1, SNAPC4,
PLPP6, CEP152, REPIN1, RBM22, PPP6R2, LBR, STRN4, POLR1C, VSNL1, UNC79, PCNX2, LSG1, MEIS3, SARDH, TUBB, TUBB3, FNIP1, GTPBP1, OPHN1, ZNF609, SCAP, RNF144A, DCAF16, COG7, MYOM2,
LAG3, DYNC1H1, TTC12, TSTD2, YARS1, FUBP1, SUPT20H, CCNE1, ABCD4, MSH6, CDK2, REL, EDRF1, OSBP2, CLPTM1, DNASE1L2, H2AC20, HELLS, ZBED4, GYS1, BBS9, MTMR1, CNNM3, ZNF496, PHB2,
POLR1B, SETDB1, KCNC4, TLL2, C16orf46, STX1B, HS3ST3B1, CUL9, TMEM63B, TNFRSF10A, PSME4, RRP1, NUTM2A, PAN2, PKMYT1, ATAT1, NRDE2, PTBP1
